Organism: Danio rerio
Source: FishEnrichr library Anatomy GeneRIF
Set type: genes linked to the term through PubMed papers that mention both

Genes (11):
apela, cdh2, cnr1, cnr2, cxcr4a, ephb4a, fhl1b, pak2a, pdgfra, vegfaa, vegfc

Gene list: endodermal cell
